# Regulation of mRNA Catabolic Process (GO:0061013)

Organism: Homo sapiens
Source: Enrichr library GO Biological Process 2026
Set type: genes annotated to a Gene Ontology biological process
Resource: http://www.geneontology.org/

Genes (52):
CARHSP1, YTHDF3, PNPT1, PRKCA, APEX1, PKP1, YTHDF2, DCP2, SERBP1, UPF1, VIM, ZFP36, ZC3H14, RBM33, PRR5L, MOV10, PKP3, SMG9, CAPRIN1, PUM2, TTC5, PRKCD, GTPBP1, FXR1, RC3H1,
RBM8A, FXR2, CSDC2, YTHDF1, EIF4A3, ZC3H12A, FMR1, PIAS4, SMG8, KHSRP, CNOT8, ZFP36L1, MAGOH, CNOT1, CNOT7, AKT1, PUM1, DHX36, ALYREF, MAPKAPK2, SMG1, ZC3HAV1, SENP1, CASC3, ZFP36L2,
PCBP4, RBM24
